# 20035825-TableS8b

Organism: Homo sapiens
Source: Harmonizome dataset GeneSigDB Published Gene Signatures
Set type: PubMedID
Association: gene-PubMedID associations by PubMedID of publication reporting gene signature
Measurement: association by data aggregation

Genes (41):
- ASPM (assembly factor for spindle microtubules)
- AURKB (aurora kinase B)
- BUB1B (BUB1 mitotic checkpoint serine/threonine kinase B)
- CCNF (cyclin F)
- CDC25A (cell division cycle 25A)
- CDC45 (cell division cycle 45)
- CDC6 (cell division cycle 6)
- CDT1 (chromatin licensing and DNA replication factor 1)
- CENPA (centromere protein A)
- CXCL3 (C-X-C motif chemokine ligand 3)
- CYP4F11 (cytochrome P450 family 4 subfamily F member 11)
- DIAPH3 (diaphanous related formin 3)
- EML4 (EMAP like 4)
- EREG (epiregulin)
- FANCB (FA complementation group B)
- FANCD2 (FA complementation group D2)
- GTSE1 (G2 and S-phase expressed 1)
- H2AX (H2A.X variant histone)
- HASPIN (histone H3 associated protein kinase)
- IL11 (interleukin 11)
- KIF24 (kinesin family member 24)
- MAD2L1 (mitotic arrest deficient 2 like 1)
- MCM7 (minichromosome maintenance complex component 7)
- NDC80 (NDC80 kinetochore complex component)
- NEFH (neurofilament heavy chain)
- NEIL3 (nei like DNA glycosylase 3)
- PKMYT1 (protein kinase, membrane associated tyrosine/threonine 1)
- POLE (DNA polymerase epsilon, catalytic subunit)
- POLQ (DNA polymerase theta)
- RECQL4 (RecQ like helicase 4)
- RFC3 (replication factor C subunit 3)
- RIF1 (replication timing regulatory factor 1)
- SOX2 (SRY-box transcription factor 2)
- SOX21 (SRY-box transcription factor 21)
- TBXAS1 (thromboxane A synthase 1)
- TERT (telomerase reverse transcriptase)
- TMSB15A (thymosin beta 15A)
- TP53I11 (tumor protein p53 inducible protein 11)
- TUBB4B (tubulin beta 4B class IVb)
- UBE2C (ubiquitin conjugating enzyme E2 C)
- VIL1 (villin 1)

Study: PMID:20035825
Link: http://genesigdb.org/genesigdb/signaturedetail.jsp?signatureId=20035825-TableS8b
